Organism: Homo sapiens
Source: Alliance of Genome Resources disease annotations
Evidence codes: IAGP association of genotype and phenotype; IEA electronic annotation; IEP expression pattern

Associated genes (19):
- EDN1 (endothelin 1): marker, IEP PMID:23974951
- BNIP3 (BCL2 interacting protein 3): marker via orthology, IEA based on Bnip3 (Rno)
- CASP8 (caspase 8): marker via orthology, IEA based on Casp8 (Rno)
- EPOR (erythropoietin receptor): marker via orthology, IEA based on Epor (Rno)
- COL2A1 (collagen type II alpha 1 chain): implicated, IAGP PMID:22574936; IAGP PMID:15671297
- PRKCQ (protein kinase C theta): implicated via orthology, IEA based on Prkcq (Mmu)
- IL6 (interleukin 6): marker, IEP PMID:21978265; IEP PMID:1800167
- APOA4 (apolipoprotein A4): marker, IEP PMID:19081814
- CCL2 (C-C motif chemokine ligand 2): marker, IEP PMID:19139725
- TNF (tumor necrosis factor): implicated via orthology, IEA based on Tnf (Rno)
- FGFR1 (fibroblast growth factor receptor 1): marker via orthology, IEA based on Fgfr1 (Rno)
- AIFM1 (apoptosis inducing factor mitochondria associated 1): marker via orthology, IEA based on Aifm1 (Rno)
- CRYBA1 (crystallin beta A1): implicated via orthology, IEA based on Cryba1 (Rno)
- FAS (Fas cell surface death receptor): marker via orthology, IEA based on Fas (Rno)
- CFH (complement factor H): implicated, IAGP PMID:18515590
- MAP1LC3A (microtubule associated protein 1 light chain 3 alpha): marker via orthology, IEA based on Map1lc3a (Rno)
- NTRK1 (neurotrophic receptor tyrosine kinase 1): marker via orthology, IEA based on Ntrk1 (Rno)
- EPO (erythropoietin): marker via orthology, IEA based on Epo (Rno)
- JAK2 (Janus kinase 2): implicated via orthology, IEA based on Jak2 (Rno)

Shown not to apply (1):
- CFH : not implicated, IAGP PMID:18515590

Disease: retinal detachment
Separation of the inner layers of the retina (neural retina) from the pigment epithelium. Retinal detachment occurs more commonly in men than in women, in eyes with degenerative myopia, in aging and in aphakia. It may occur after an uncomplicated cataract extraction, but it is seen more often if vitreous humor has been lost during surgery. (Dorland, 27th ed; Newell, Ophthalmology: Principles and Concepts, 7th ed, p310-12).
Identifier: DOID:5327
Synonyms: Retinal Detachments; Retinal Pigment Epithelial Detachment
Parent terms: is a retinal disease
